Transcription factor: Pou5f1 (POU domain, class 5, transcription factor 1) (part 1 of 5)
Species: Mus musculus
Database: TFLink, small- and large-scale evidence

Targets (17377):
1110004F10Rik 1500011B03Rik 1600014C23Rik 1700001J03Rik 1700001O22Rik 1700003F12Rik 1700010I14Rik 1700012B07Rik 1700013G24Rik 1700018B08Rik 1700018F24Rik 1700019A02Rik 1700020L13Rik 1700020N01Rik 1700020N15Rik 1700025B11Rik 1700025C18Rik 1700028J19Rik 1700028K03Rik 1700029F12Rik 1700029H14Rik 1700049E17Rik1 1700049E17Rik2 1700056E22Rik 1700064H15Rik
1700067P10Rik 1700069L16Rik 1700102P08Rik 1700109H08Rik 1700128F08Rik 1810010H24Rik 1810024B03Rik 1810049J17Rik 1810062G17Rik 2010109A12Rik 2010315B03Rik 2200002D01Rik 2200002J24Rik 2210016L21Rik 2210418O10Rik 2310003L06Rik 2310009B15Rik 2310022A10Rik 2310033P09Rik 2310034G01Rik 2310057M21Rik 2310061I04Rik 2410002F23Rik 2410137M14Rik 2510039O18Rik
2610008E11Rik 2610021A01Rik 2610028H24Rik 2610042L04Rik 2610318N02Rik 2700049A03Rik 2810021J22Rik 2810408A11Rik 2900026A02Rik 2900092C05Rik 3110001I22Rik 3110018I06Rik 3110070M22Rik 3110082J24Rik 3300002I08Rik 3425401B19Rik 3830408C21Rik 4833439L19Rik 4921504E06Rik 4921508M14Rik 4921513I03Rik 4930402K13Rik 4930404H24Rik 4930408O17Rik 4930433I11Rik
4930444P10Rik 4930447A16Rik 4930447C04Rik 4930469K13Rik 4930470P17Rik 4930474N05Rik 4930503B20Rik 4930503L19Rik 4930507D05Rik 4930518I15Rik 4930519G04Rik 4930519P11Rik 4930522L14Rik 4930523C07Rik 4930524J08Rik 4930535I16Rik 4930544D05Rik 4930544G11Rik 4930544L04Rik 4930550C14Rik 4930553M12Rik 4930555F03Rik 4930558K02Rik 4930563M21Rik 4930579F01Rik
4930595D18Rik 4931422A03Rik 4931429L15Rik 4932414N04Rik 4933402J07Rik 4933406P04Rik 4933408J17Rik 4933409G03Rik 4933415A04Rik 4933424G06Rik 4933427D06Rik 4933427D14Rik 4933427I04Rik 4933428G20Rik 4933430I17Rik 5330417H12Rik 5730507C01Rik 5730522E02Rik 5730596B20Rik 6030452D12Rik 6030469F06Rik 6030498E09Rik 6330409D20Rik 6430548M08Rik 6430550D23Rik
6820408C15Rik 8030441M13Rik 8030474K03Rik 9030612E09Rik 9130008F23Rik 9130213A22Rik 9130230L23Rik 9230112D13Rik 9330159F19Rik 9330161L09Rik 9430015G10Rik 9430069I07Rik 9430097D07Rik 9530068E07Rik 9630041A04Rik 9830107B12Rik A030005K14Rik A130051J06Rik A130057D12Rik A1cf A230052G05Rik A230072I06Rik A2m A2ml1 A330017A19Rik
A330070K13Rik A430033K04Rik A4galt A530084C06Rik A630001G21Rik A630010A05Rik A630023A22Rik A630095N17Rik A730015C16Rik A730049H05Rik A730061H03Rik A730071L15Rik A830005F24Rik A830031A19Rik A830082N09Rik A930002H24Rik A930003A15Rik A930004D18Rik A930033H14Rik AA474408 AA986860 Aaas Aacs Aadac Aadacl2
Aadacl2fm1 Aadacl2fm2 Aadacl2fm3 Aadat Aagab Aak1 Aamdc Aamp Aanat Aar2 Aard Aars1 Aars2 Aarsd1 Aasdh Aasdhppt Aass Aatf Aatk Abat Abca1 Abca13 Abca14 Abca15 Abca16
Abca17 Abca2 Abca3 Abca4 Abca5 Abca7 Abca8a Abca8b Abca9 Abcb10 Abcb11 Abcb1a Abcb1b Abcb4 Abcb6 Abcb7 Abcb8 Abcb9 Abcc1 Abcc10 Abcc12 Abcc2 Abcc3 Abcc4 Abcc5
Abcc6 Abcc8 Abcc9 Abcd1 Abcd2 Abcd3 Abcd4 Abce1 Abcf1 Abcf2 Abcf3 Abcg1 Abcg2 Abcg3 Abcg4 Abcg5 Abcg8 Abhd10 Abhd11 Abhd12 Abhd12b Abhd13 Abhd14a Abhd14b Abhd15
Abhd16a Abhd16b Abhd17a Abhd17b Abhd17c Abhd18 Abhd2 Abhd3 Abhd4 Abhd5 Abhd6 Abhd8 Abi1 Abi2 Abi3 Abi3bp Abitram Abl1 Abl2 Ablim1 Ablim2 Ablim3 Abo Abr Abra
Abracl Abraxas1 Abraxas2 Abt1 Abtb1 Abtb2 Abtb3 Acaa1a Acaa1b Acaa2 Acaca Acacb Acad10 Acad11 Acad12 Acad8 Acad9 Acadl Acadm Acads Acadsb Acadvl Acan Acap1 Acap2
Acap3 Acat1 Acat2 Acat3 Acbd3 Acbd4 Acbd5 Acbd6 Acbd7 Accs Accsl Acd Ace Acer1 Acer2 Acer3 Ache Acin1 Ackr2 Ackr3 Ackr4 Ackr5 Acly Acmsd Acnat1
Aco1 Aco2 Acot1 Acot11 Acot12 Acot13 Acot2 Acot3 Acot4 Acot5 Acot6 Acot7 Acot8 Acot9 Acox1 Acox2 Acox3 Acoxl Acp1 Acp2 Acp3 Acp4 Acp5 Acp6 Acp7
Acrbp Acsbg1 Acsbg2 Acsbg3 Acsf2 Acsf3 Acsl1 Acsl3 Acsl4 Acsl5 Acsl6 Acsm1 Acsm3 Acss1 Acss2 Acss3 Acta2 Actb Actg1 Actg2 Actl10 Actl6a Actl6b Actl7a Actl7b
Actn1 Actn2 Actn3 Actn4 Actr10 Actr1a Actr1b Actr2 Actr3 Actr3b Actr5 Actr6 Actr8 Actrt3 Acvr1 Acvr1b Acvr1c Acvr2a Acvr2b Acvrl1 Acy1 Acyp1 Acyp2 Ada Adad1
Adad2 Adam10 Adam11 Adam12 Adam15 Adam17 Adam18 Adam19 Adam2 Adam20 Adam21 Adam22 Adam23 Adam3 Adam30 Adam32 Adam33 Adam39 Adam5 Adam8 Adam9 Adamdec1 Adamts1 Adamts10 Adamts12
Adamts13 Adamts14 Adamts15 Adamts16 Adamts17 Adamts18 Adamts19 Adamts2 Adamts20 Adamts3 Adamts4 Adamts5 Adamts6 Adamts7 Adamts8 Adamts9 Adamtsl1 Adamtsl2 Adamtsl3 Adamtsl4 Adamtsl5 Adap1 Adap2 Adar Adarb1
Adarb2 Adat1 Adat2 Adat3 Adck1 Adck2 Adck5 Adcy1 Adcy10 Adcy2 Adcy3 Adcy4 Adcy5 Adcy6 Adcy7 Adcy8 Adcy9 Adcyap1 Adcyap1r1 Add1 Add3 Adgb Adgra1 Adgra2 Adgra3
Adgrb1 Adgrb2 Adgrb3 Adgrd1 Adgre1 Adgre4 Adgre5 Adgrf1 Adgrf3 Adgrf4 Adgrg1 Adgrg2 Adgrg3 Adgrg4 Adgrg5 Adgrg6 Adgrg7 Adgrl1 Adgrl2 Adgrl3 Adgrl4 Adgrv1 Adh4 Adh5 Adh6b
Adh7 Adhfe1 Adi1 Adig Adipoq Adipor1 Adipor2 Adk Adm Adm2 Adnp Adnp2 Ado Adora1 Adora2a Adora2b Adpgk Adprh Adprhl1 Adprm Adprs Adra1a Adra1b Adra1d Adra2b
Adrb1 Adrb2 Adrb3 Adrm1 Adsl Adss1 Adss2 Adtrp Aebp1 Aebp2 Aen Afap1 Afap1l1 Afap1l2 Afdn Aff1 Aff2 Aff4 Afg1l Afg2a Afg3l1 Afg3l2 Afmid Afp Aftph
Aga Agap1 Agap2 Agap3 Agbl2 Agbl3 Agbl4 Agbl5 Ager Agfg1 Agfg2 Aggf1 Agk Agl Ago1 Ago2 Ago3 Ago4 Agpat1 Agpat2 Agpat3 Agpat4 Agpat5 Agps Agr2
Agr3 Agrn Agrp Agt Agtpbp1 Agtr1a Agtr1b Agtrap Agxt Agxt2 Ahctf1 Ahcy Ahcyl1 Ahcyl2 Ahdc1 Ahi1 Ahnak Ahnak2 Ahrr Ahsa1 Ahsa2 AI182371 AI606181 AI854703 AI987944
Aicda Aida Aif1l Aifm1 Aifm2 Aifm3 Aig1 Aim2 Aimp1 Aimp2 Aip Aipl1 Aire Airim Ajap1 Ajm1 Ajuba Ak1 AK157302 Ak2 Ak3 Ak4 Ak5 Ak6 Ak7
Ak8 Ak9 Akain1 Akap1 Akap10 Akap11 Akap12 Akap13 Akap17b Akap3 Akap5 Akap6 Akap7 Akap8 Akap8l Akap9 Akip1 Akirin1 Akirin2 Akna Aknad1 Akr1a1 Akr1b1 Akr1b10 Akr1b8
Akr1c12 Akr1c13 Akr1c14 Akr1c18 Akr1c19 Akr1c6 Akr1e1 Akr7a5 Akt1 Akt1s1 Akt2 Akt3 Aktip Alad Alas1 Alas2 Alb Albfm1 Alcam Aldh16a1 Aldh18a1 Aldh1a1 Aldh1a2 Aldh1a3 Aldh1a7
Aldh1b1 Aldh1l1 Aldh1l2 Aldh2 Aldh3a1 Aldh3a2 Aldh3b1 Aldh3b2 Aldh3b3 Aldh4a1 Aldh5a1 Aldh6a1 Aldh7a1 Aldh8a1 Aldh9a1 Aldoa Aldoart2 Aldoc Alg1 Alg10 Alg11 Alg12 Alg13 Alg14 Alg2
Alg3 Alg5 Alg6 Alg8 Alg9 Alk Alkal1 Alkal2 Alkbh1 Alkbh2 Alkbh3 Alkbh4 Alkbh5 Alkbh6 Alkbh7 Alkbh8 Alms1 Alox12 Alox12b Alox12e Alox15 Alox5 Alox5ap Alox8 Aloxe3
Alpk1 Alpk3 Alpl Alppl2 Als2 Als2cl Alx1 Alx3 Alx4 Alyref Alyref2 Alyreffm1 Amacr Ambra1 Amd1 Amdhd1 Amdhd2 Amer1 Amer2 Amer3 Amfr Amh Amhr2 Amigo1 Amigo2
Amigo3 Ammecr1 Ammecr1l Amn Amn1 Amot Amotl1 Amotl2 Ampd1 Ampd2 Ampd3 Amph Amt Amtn Amy1 Amy2a1 Amz1 Amz2 Anapc1 Anapc10 Anapc11 Anapc13 Anapc15 Anapc15-ps Anapc16
Anapc2 Anapc4 Anapc5 Anapc7 Ang Ang2 Angel1 Angel2 Angpt1 Angpt2 Angptl1 Angptl2 Angptl3 Angptl4 Angptl8 Ank Ank1 Ank2 Ank3 Ankar Ankdd1a Ankdd1b Ankef1 Ankfy1 Ankhd1
Ankib1 Ankk1 Ankle1 Ankle2 Ankmy1 Ankmy2 Ankra2 Ankrd1 Ankrd10 Ankrd11 Ankrd12 Ankrd13a Ankrd13b Ankrd13c Ankrd13d Ankrd16 Ankrd17 Ankrd2 Ankrd22 Ankrd23 Ankrd24 Ankrd26 Ankrd27 Ankrd28 Ankrd29
Ankrd33 Ankrd33b Ankrd34a Ankrd34b Ankrd34c Ankrd35 Ankrd37 Ankrd39 Ankrd40 Ankrd42 Ankrd44 Ankrd45 Ankrd46 Ankrd48 Ankrd50 Ankrd52 Ankrd53 Ankrd54 Ankrd55 Ankrd6 Ankrd60 Ankrd63 Ankrd65 Ankrd66 Ankrd68
Ankrd69 Ankrd9 Anks1 Anks1b Anks3 Anks6 Ankub1 Ankzf1 Anln Ano1 Ano10 Ano2 Ano3 Ano4 Ano5 Ano6 Ano7 Ano8 Ano9 Anp32a Anp32b Anp32e Anpep Antkmt Antxr1
Antxr2 Anxa1 Anxa11 Anxa2 Anxa2r2 Anxa3 Anxa4 Anxa5 Anxa6 Anxa7 Anxa8 Anxa9 Aoah Aoc1 Aoc1l1 Aoc1l3 Aoc2 Aoc3 Aopep Aox1 Aox3 Aox4 Ap1ar Ap1b1 Ap1g1
Ap1g2 Ap1m1 Ap1m2 Ap1s1 Ap1s2 Ap1s3 Ap2a1 Ap2a2 Ap2b1 Ap2m1 Ap2s1 Ap3b1 Ap3b2 Ap3d1 Ap3m1 Ap3m2 Ap3s1 Ap3s2 Ap4b1 Ap4e1 Ap4m1 Ap4s1 Ap5b1 Ap5m1 Ap5s1
Ap5z1 Apaf1 Apba1 Apba2 Apba3 Apbb1 Apbb1ip Apbb2 Apbb3 Apc Apc2 Apcdd1 Apcs Apeh Apela Apex1 Apex2 Aph1a Aph1b Aph1c Api5 Apip Aplf Apln Aplnr
Aplp1 Aplp2 Apmap Apoa5 Apob Apobec1 Apobec2 Apobec3 Apobec4 Apobr Apoc1 Apoc2 Apoc3 Apoc4 Apod Apoe Apof Apoh Apol10b Apol6 Apol7a Apol8 Apold1 Apom Apon
Apoo Apool App Appbp2 Appl1 Appl2 Aprt Aptx Aqp1 Aqp11 Aqp3 Aqp5 Aqp6 Aqp7 Aqp8 Aqp9 Aqr Ar Araf Arap1 Arap2 Arap3 Arb2a Arc Arcn1
Areg Arel1 Arf1 Arf2 Arf3 Arf4 Arf5 Arf6 Arfgap1 Arfgap2 Arfgap3 Arfgef1 Arfgef2 Arfgef3 Arfip1 Arfip2 Arfrp1 Arg1 Arg2 Arglu1 Arhgap1 Arhgap10 Arhgap11a Arhgap12 Arhgap15
Arhgap17 Arhgap18 Arhgap19 Arhgap20 Arhgap21 Arhgap22 Arhgap23 Arhgap24 Arhgap26 Arhgap27 Arhgap28 Arhgap29 Arhgap31 Arhgap32 Arhgap33 Arhgap35 Arhgap36 Arhgap39 Arhgap4 Arhgap40 Arhgap42 Arhgap44 Arhgap45 Arhgap6 Arhgap8
Arhgap9 Arhgdia Arhgdib Arhgdig Arhgef1 Arhgef10 Arhgef10l Arhgef11 Arhgef12 Arhgef15 Arhgef16 Arhgef17 Arhgef18 Arhgef19 Arhgef2 Arhgef25 Arhgef26 Arhgef28 Arhgef3 Arhgef33 Arhgef37 Arhgef38 Arhgef39 Arhgef4 Arhgef40
Arhgef5 Arhgef6 Arhgef7 Arhgef9 Arid1a Arid1b Arid2 Arid3a Arid3b Arid3c Arid4a Arid4b Arid5a Arid5b Arih1 Arih2 Ark2c Ark2n Arl1 Arl10 Arl11 Arl13a Arl13b Arl14 Arl14ep
Arl15 Arl16 Arl2 Arl2bp Arl3 Arl4a Arl4c Arl4d Arl5a Arl5b Arl5c Arl6 Arl6ip1 Arl6ip4 Arl6ip5 Arl6ip6 Arl8a Arl8b Arl9 Armc1 Armc10 Armc12 Armc2 Armc3 Armc5
Armc6 Armc7 Armc8 Armc9 Armcx1 Armcx2 Armcx3 Armcx4 Armcx5 Armcx6 Armh1 Armh2 Armh3 Armh4 Arnt Arnt2 Arpc1a Arpc1b Arpc2 Arpc3 Arpc4 Arpc5 Arpc5l Arpin Arpp19
Arpp21 Arr3 Arrb1 Arrb2 Arrdc1 Arrdc2 Arrdc3 Arrdc4 Arrdc5 Arsa Arsb Arsg Arsi Arsj Arsk Art1 Art3 Art4 Art5 Artn Arv1 Arvcf Arx As3mt Asah1
Asah2 Asap1 Asap2 Asap3 Asb1 Asb10 Asb13 Asb15 Asb17 Asb18 Asb2 Asb3 Asb4 Asb5 Asb6 Asb7 Asb8 Asb9 Ascc1 Ascc2 Ascc3 Ascl1 Ascl2 Ascl3 Ascl4
Ascl5 Asf1a Asf1b Asgr1 Asgr2 Ash1l Ash2l Asic1 Asic2 Asic3 Asic4 Asic5 Asl Asns Asnsd1 Aspa Aspdh Aspg Asph Asphd1 Asphd2 Aspm Aspn Asprv1 Aspscr1
Asrgl1 Ass1 Aste1 Astl Astn1 Astn2 Asxl1 Asxl2 Asxl3 Asz1 Atad1 Atad2 Atad2b Atad3a Atad5 Atat1 Atcay Ate1 Atf1 Atf2 Atf3 Atf4 Atf5 Atf6 Atf6b
Atf7 Atf7ip Atf7ip2 Atg10 Atg101 Atg12 Atg13 Atg14 Atg16l1 Atg16l2 Atg2a Atg2b Atg3 Atg4a Atg4b Atg4c Atg4d Atg5 Atg5lrt Atg7 Atg9a Atg9b Atic Atl1 Atl2
Atl3 Atm Atmin Atn1 Atoh1 Atoh7 Atoh8 Atosa Atosb Atox1 Atp10a Atp10b Atp10d Atp11a Atp11b Atp11c Atp12a Atp13a1 Atp13a2 Atp13a3 Atp13a4 Atp1a1 Atp1a2 Atp1a3 Atp1a4
Atp1b1 Atp1b2 Atp1b3 Atp23 Atp2a1 Atp2a2 Atp2a3 Atp2b1 Atp2b2 Atp2b4 Atp2c1 Atp2c2 Atp4a Atp4b Atp5f1a Atp5f1b Atp5f1c Atp5f1d Atp5f1e Atp5if1 Atp5mc1 Atp5mc2 Atp5mc3 Atp5me Atp5mf
Atp5mg Atp5mj Atp5mk Atp5pb Atp5pd Atp5pf Atp5po Atp6ap1 Atp6ap1l Atp6ap2 Atp6v0a1 Atp6v0a2 Atp6v0a4 Atp6v0b Atp6v0c Atp6v0d1 Atp6v0e Atp6v0e2 Atp6v1a Atp6v1b1 Atp6v1b2 Atp6v1c1 Atp6v1c2 Atp6v1d Atp6v1e1
Atp6v1e2 Atp6v1f Atp6v1g1 Atp6v1g2 Atp6v1h Atp7a Atp7b Atp8a1 Atp8a2 Atp8b1 Atp8b2 Atp8b3 Atp8b4 Atp8b5 Atp9a Atp9b Atpaf1 Atpaf2 Atpsckmt Atr Atraid Atrip Atrn Atrnl1 Atrx
Atxn1 Atxn10 Atxn1l Atxn2 Atxn2l Atxn3 Atxn7 Atxn7l1 Atxn7l2 Atxn7l3 Atxn7l3b AU015836 AU018091 AU040320 AU041133 Auh Aunip Aup1 Aurka Aurkaip1 Aurkb Aurkc Auts2 Aven Avil
Avl9 Avp Avpi1 Avpr1a Avpr1b AW146154 AW551984 AW554918 Axdnd1 Axin1 Axin2 Axl AY074887 AY761185 Aym1 Azi2 Azin1 Azin2 B230217C12Rik B230307C23Rik B2m B3galnt1 B3galnt2 B3galt1 B3galt2
B3galt4 B3galt5 B3galt6 B3gat1 B3gat2 B3gat3 B3glct B3gnt2 B3gnt3 B3gnt4 B3gnt5 B3gnt6 B3gnt7 B3gnt8 B3gnt9 B430218F22Rik B430305J03Rik B4galnt1 B4galnt2 B4galnt3 B4galnt4 B4galt1 B4galt2 B4galt3 B4galt4
B4galt5 B4galt6 B4galt7 B4gat1 B630019K06Rik B930094E09Rik B9d1 B9d2 Baalc Baat Babam1 Babam2 Bacc1 Bace1 Bace2 Bach1 Bach2 Bad Bag1 Bag2 Bag3 Bag4 Bag5 Bag6 Bahcc1
Bahd1 Baiap2 Baiap2l1 Baiap2l2 Baiap3 Bak1 Bambi Banf1 Banf2 Bank1 Banp Bap1 Bard1 Barhl1 Barhl2 Barx1 Barx2 Basp1 Batf Batf2 Batf3 Bax Baz1a Baz1b Baz2a
Baz2b BB014433 Bbc3 Bbip1 Bbof1 Bbox1 Bbs1 Bbs10 Bbs12 Bbs2 Bbs4 Bbs5 Bbs7 Bbs9 Bbx BC016579 BC024139 BC024978 BC025920 BC029722 BC030500 BC034090 BC035044 BC035947 BC048507
BC049762 BC051019 BC051142 BC106179 Bcam Bcan Bcap29 Bcap31 Bcar1 Bcar3 Bcas1 Bcas2 Bcas3 Bcat1 Bcat2 Bccip Bcdin3d Bche Bckdha Bckdhb Bckdk Bcl10 Bcl11a Bcl11b Bcl2
Bcl2l1 Bcl2l10 Bcl2l11 Bcl2l12 Bcl2l13 Bcl2l14 Bcl2l15 Bcl2l2 Bcl3 Bcl6 Bcl6b Bcl7a Bcl7b Bcl7c Bcl9 Bcl9l Bclaf1 Bclaf3 Bco1 Bco2 Bcor Bcorl1 Bcr Bcs1l Bdh1
Bdh2 Bdkrb1 Bdkrb2 Bdnf Bdp1 Bean1 Becn1 Becn2 Begain Bend3 Bend4 Bend5 Bend6 Bend7 Best1 Best2 Best3 Bet1 Bet1l Bex1 Bex2 Bex6 Bfar Bfsp1 Bfsp2
Bglap3 Bhlha15 Bhlhb9 Bhlhe23 Bhlhe40 Bhlhe41 Bhmt Bhmt2 Bicc1 Bicd1 Bicd2 Bicdl1 Bicdl2 Bicral Bid Bik Bin1 Bin2 Bin3 Birc2 Birc3 Birc5 Birc6 Birc7 Bivm
Blcap Blm Blmh Blnk Bloc1s1 Bloc1s2 Bloc1s3 Bloc1s4 Bloc1s5 Bloc1s6 Bltp1 Bltp3a Bltp3b Blvra Blvrb Blzf1 Bmal1 Bmal2 Bmerb1 Bmf Bmi1 Bmp1 Bmp10 Bmp15 Bmp2
Bmp2k Bmp3 Bmp4 Bmp5 Bmp6 Bmp7 Bmp8a Bmp8b Bmper Bmpr1a Bmpr1b Bmpr2 Bms1 Bmx Bmyc Bnc1 Bnc2 Bnip1 Bnip2 Bnip3 Bnip3l Bnipl Boc Bod1 Bod1l
Bok Bola1 Bola2 Bola3 Boll Bop1 Bora Borcs5 Borcs6 Borcs7 Borcs8 Bpgm Bphl Bpi Bpifa5 Bpifb1 Bpifb2 Bpifb4 Bpifb5 Bpifc Bpnt1 Bpnt2 Bptf Braf Brap
Brat1 Brca1 Brca2 Brcc3 Brd1 Brd10 Brd2 Brd3 Brd4 Brd7 Brd8 Brd8dc Brd9 Brdt Brf1 Brf2 Bri3 Bri3bp Brinp1 Brinp2 Brinp3 Brip1 Brix1 Brk1 Brme1
Brms1 Brms1l Brox Brpf1 Brpf3 Brsk1 Brsk2 Brwd1 Brwd3 Bscl2 Bsdc1 Bsg Bsn Bsnd Bspry Bst1 Bst2 Bsx Btaf1 Btbd1 Btbd10 Btbd16 Btbd17 Btbd18 Btbd19
Btbd2 Btbd3 Btbd6 Btbd7 Btbd8 Btbd9 Btc Btd Btf3 Btf3l4 Btg1 Btg1b Btg1c Btg2 Btg3 Btg4 Btla Btn1a1 Btn2a2 Btnl1 Btnl10 Btnl9 Btrc Bub1 Bub1b
Bub3 Bud13 Bud23 Bud31 Bysl Bzw1 Bzw2 C030005K15Rik C130032M10Rik C130050O18Rik C130073F10Rik C1d C1galt1 C1galt1c1 C1qa C1qbp C1qc C1ql1 C1ql2 C1ql3 C1ql4 C1qtnf1 C1qtnf12 C1qtnf2 C1qtnf3
C1qtnf4 C1qtnf5 C1qtnf6 C1qtnf7 C1ra C1rb C1rl C1s1 C2 C2cd2 C2cd2l C2cd3 C2cd4a C2cd4b C2cd4c C2cd4d C2cd5 C3 C3ar1 C4b C730034F03Rik C8b C8g C9 Ca10
Ca11 Ca12 Ca13 Ca14 Ca15 Ca2 Ca3 Ca4 Ca5a Ca5b Ca6 Ca7 Ca8 Ca9 Caap1 Cab39 Cab39l Cabcoco1 Cabin1 Cables1 Cables2 Cabp1 Cabp2 Cabp7 Cabyr
Cacfd1 Cachd1 Cacna1a Cacna1b Cacna1c Cacna1d Cacna1e Cacna1g Cacna1h Cacna1i Cacna1s Cacna2d1 Cacna2d2 Cacna2d3 Cacna2d4 Cacnb1 Cacnb2 Cacnb3 Cacnb4 Cacng1 Cacng2 Cacng3 Cacng4 Cacng5 Cacng6
Cacng7 Cacng8 Cactin Cacul1 Cacybp Cad Cadm1 Cadm2 Cadm3 Cadm4 Cadps Cadps2 Cage1 Calb1 Calb2 Calca Calcb Calcoco1 Calcoco2 Calcr Calcrl Cald1 Calhm1 Calhm2 Calhm3
Calhm5 Calhm6 Calm1 Calm2 Calm3 Calml4 Caln1 Calr Calr3 Calr4 Calu Caly Camk1 Camk1d Camk1g Camk2a Camk2b Camk2d Camk2g Camk2n1 Camk2n2 Camk4 Camkk1 Camkk2 Camkmt
Camkv Caml Camp Camsap1 Camsap2 Camsap3 Camta1 Camta2 Cand1 Cand2 Cant1 Canx Cap1 Cap2 Capn1 Capn10 Capn11 Capn12 Capn15 Capn2 Capn3 Capn5 Capn6 Capn7 Capn8
Capn9 Capns1 Caprin1 Caprin2 Caps2 Capsl Capstert Capza1 Capza2 Capzb Card10 Card11 Card14 Card19 Card6 Card9 Carf Carhsp1 Carinh Carm1 Carmil1 Carmil2 Carmil3 Carnmt1 Carns1
Cars1 Cars2 Cartpt Casc3 Casd1 Cask Caskin1 Caskin2 Casp1 Casp12 Casp14 Casp16 Casp2 Casp3 Casp4 Casp6 Casp7 Casp8 Casp8ap2 Casp9 Casq1 Casq2 Casr Cass4 Cast
Castor1 Castor2 Casz1 Cat Catip Catsper1 Catsper2 Catsper3 Catsperd Catspere2 Catsperg1 Catsperg2 Catsperz Cav1 Cav2 Cav3 Cavin1 Cavin2 Cavin3 Cavin4 Cbarp Cbfa2t2 Cbfa2t3 Cbfb Cbl
Cblb Cblc Cbll1 Cbln1 Cbln2 Cbln3 Cbln4 Cbr1 Cbr2 Cbr3 Cbr4 Cbs Cbx1 Cbx2 Cbx4 Cbx5 Cbx6 Cbx7 Cbx8 Cby1 Cby3 Cc2d1a Cc2d1b Cc2d2a Ccar1
Ccar2 Ccbe1 Ccdc102a Ccdc106 Ccdc107 Ccdc110 Ccdc112 Ccdc116 Ccdc117 Ccdc12 Ccdc120 Ccdc121 Ccdc121rt2 Ccdc122 Ccdc124 Ccdc125 Ccdc126 Ccdc127 Ccdc13 Ccdc134 Ccdc136 Ccdc137 Ccdc138 Ccdc14 Ccdc141
Ccdc146 Ccdc148 Ccdc149 Ccdc15 Ccdc150 Ccdc152 Ccdc157 Ccdc158 Ccdc159 Ccdc160 Ccdc162 Ccdc163 Ccdc167 Ccdc169 Ccdc17 Ccdc170 Ccdc171 Ccdc172 Ccdc174 Ccdc177 Ccdc179 Ccdc18 Ccdc180 Ccdc181 Ccdc182
Ccdc184 Ccdc185 Ccdc186 Ccdc188 Ccdc190 Ccdc191 Ccdc192 Ccdc201 Ccdc22 Ccdc24 Ccdc25 Ccdc28a Ccdc28b Ccdc3 Ccdc30 Ccdc33 Ccdc34 Ccdc38 Ccdc39 Ccdc40 Ccdc42 Ccdc43 Ccdc47 Ccdc50 Ccdc51
Ccdc57 Ccdc59 Ccdc6 Ccdc60 Ccdc61 Ccdc62 Ccdc63 Ccdc66 Ccdc68 Ccdc69 Ccdc71 Ccdc71l Ccdc73 Ccdc74a Ccdc77 Ccdc78 Ccdc7a Ccdc8 Ccdc80 Ccdc81 Ccdc82 Ccdc83 Ccdc85a Ccdc85b Ccdc85c
Ccdc86 Ccdc87 Ccdc88a Ccdc88c Ccdc89 Ccdc9 Ccdc90b Ccdc91 Ccdc92 Ccdc92b Ccdc93 Ccdc97 Ccdc9b Ccer2 Cchcr1 Ccin Cck Cckar Cckbr Ccl1 Ccl12 Ccl17 Ccl2 Ccl20 Ccl25
Ccl27a Ccl28 Ccl4 Ccl5 Ccl7 Ccl8 Ccl9 Ccm2 Ccm2l Ccn1 Ccn2 Ccn3 Ccn4 Ccn5 Ccna1 Ccna2 Ccnb1 Ccnb1ip1 Ccnb2 Ccnb3 Ccnc Ccnd1 Ccnd2 Ccnd3 Ccndbp1
Ccne1 Ccne2 Ccnf Ccng1 Ccng2 Ccnh Ccni Ccnj Ccnjl Ccnk Ccnl1 Ccnl2 Ccno Ccnt1 Ccnt2 Ccny Ccnyl1 Ccp110 Ccpg1 Ccr1 Ccr10 Ccr2 Ccr5 Ccr6 Ccr9
Ccrl2 Ccs Ccsap Ccser1 Ccser2 Cct2 Cct3 Cct4 Cct5 Cct6b Cct7 Cct8 Cct8l1 Ccz1 Cd101 Cd109 Cd151 Cd160 Cd164 Cd164l2 Cd180 Cd1d1 Cd1d2 Cd2 Cd200
Cd200l1 Cd200r1 Cd200r4 Cd209c Cd209d Cd209e Cd22 Cd244a Cd248 Cd24a Cd27 Cd274 Cd276 Cd28 Cd2ap Cd2bp2 Cd300a Cd300c Cd300c2 Cd300e Cd300ld Cd300ld3 Cd300lf Cd300lg Cd302
Cd320 Cd33 Cd34 Cd36 Cd37 Cd38 Cd3e Cd3g Cd4 Cd40 Cd44 Cd46 Cd47 Cd52 Cd53 Cd55 Cd55b Cd59a Cd59b Cd6 Cd63 Cd68 Cd7 Cd70 Cd72
Cd74 Cd79a Cd79b Cd80 Cd81 Cd82 Cd83 Cd84 Cd86 Cd8a Cd8b1 Cd9 Cd93 Cd96 Cd99l2 Cda Cdadc1 Cdan1 Cdc123 Cdc14a Cdc14b Cdc16 Cdc20 Cdc20b Cdc23
Cdc25a Cdc25b Cdc25c Cdc26 Cdc27 Cdc34 Cdc37 Cdc37l1 Cdc40 Cdc42 Cdc42bpa Cdc42bpb Cdc42bpg Cdc42ep1 Cdc42ep2 Cdc42ep3 Cdc42ep4 Cdc42ep5 Cdc42se1 Cdc42se2 Cdc45 Cdc50a Cdc50b Cdc5l Cdc6
Cdc7 Cdc73 Cdca2 Cdca3 Cdca4 Cdca5 Cdca7 Cdca7l Cdca8 Cdcp1 Cdh1 Cdh10 Cdh11 Cdh12 Cdh13 Cdh15 Cdh18 Cdh19 Cdh2 Cdh20 Cdh22 Cdh23 Cdh24 Cdh26 Cdh3
Cdh4 Cdh5 Cdh6 Cdh7 Cdh8 Cdh9 Cdhr1 Cdhr18 Cdhr2 Cdhr3 Cdhr4 Cdhr5 Cdin1 Cdip1 Cdipt Cdiptos Cdk1 Cdk10 Cdk11b Cdk12 Cdk13 Cdk14 Cdk15 Cdk16 Cdk17
Cdk18 Cdk19 Cdk2 Cdk20 Cdk2ap1 Cdk2ap2 Cdk4 Cdk5 Cdk5r1 Cdk5r2 Cdk5rap1 Cdk5rap2 Cdk5rap3 Cdk6 Cdk7 Cdk8 Cdk9 Cdkal1 Cdkl1 Cdkl2 Cdkl3 Cdkl4 Cdkl5 Cdkn1a Cdkn1b
Cdkn1c Cdkn2a Cdkn2aip Cdkn2b Cdkn2c Cdkn2d Cdkn3 Cdnf Cdo1 Cdon Cdpf1 Cdr2 Cdr2l Cdrt4 Cds1 Cds2 Cdsn Cdt1 Cdv3 Cdx1 Cdx2 Cdx4 Cdyl Cdyl2 Ceacam1
Ceacam10 Ceacam13 Ceacam19 Ceacam9 Cebpa Cebpb Cebpd Cebpg Cebpz Cebpzos Cecr2 Cel Cela2a Cela3b Celf1 Celf2 Celf3 Celf4 Celf5 Celf6 Celsr1 Celsr2 Celsr3 Cemip Cemip2
Cenatac Cend1 Cenpa Cenpb Cenpc1 Cenpe Cenpf Cenph Cenpi Cenpk Cenpl Cenpm Cenpn Cenpo Cenpp Cenpq Cenps Cenpt Cenpu Cenpv Cenpw Cenpx Cep104 Cep112 Cep120
Cep126 Cep128 Cep131 Cep135 Cep152 Cep162 Cep164 Cep170 Cep170b Cep19 Cep192 Cep20 Cep250 Cep290 Cep295 Cep295nl Cep350 Cep41 Cep43 Cep44 Cep55 Cep57 Cep57l1 Cep63 Cep68
Cep70 Cep72 Cep76 Cep78 Cep83 Cep85 Cep85l Cep89 Cep95 Cep97 Cept1 Cer1 Cercam Cerk Cerkl Cers1 Cers2 Cers3 Cers4 Cers5 Cers6 Cert1 Ces1b Ces1c Ces1f
Ces2a Ces2c Ces2e Ces2f Ces2h Ces3a Ces4a Ces5a Cetn2 Cetn3 Cetn4 Cfap100 Cfap119 Cfap126 Cfap144 Cfap157 Cfap161 Cfap184 Cfap20 Cfap206 Cfap20dc Cfap210 Cfap221 Cfap251 Cfap263
Cfap298 Cfap299 Cfap300 Cfap36 Cfap410 Cfap44 Cfap45 Cfap46 Cfap47 Cfap52 Cfap53 Cfap54 Cfap57 Cfap58 Cfap61 Cfap65 Cfap69 Cfap70 Cfap73 Cfap74 Cfap77 Cfap91 Cfap97 Cfap97d1 Cfap97d2
Cfb Cfd Cfdp1 Cfh Cfi Cfl1 Cfl2 Cflar Cfp Cftr Cgas Cggbp1 Cgn Cgnl1 Cgref1 Cgrrf1 Ch25h Chac1 Chac2 Chad Chadl Chaf1a Chaf1b Champ1 Chchd1
Chchd10 Chchd2 Chchd2l2 Chchd3 Chchd4 Chchd5 Chchd6 Chchd7 Chd1 Chd1l Chd2 Chd3 Chd4 Chd5 Chd6 Chd7 Chd8 Chd9 Chdh Chek1 Chek2 Cherp Chfr Chga Chgb
Chi3l1 Chic1 Chic2 Chid1 Chil4 Chit1 Chka Chkb Chl1 Chm Chml Chmp1a Chmp1b2 Chmp2a Chmp2b Chmp3 Chmp4b Chmp4c Chmp5 Chmp6 Chmp7 Chn1 Chn2 Chordc1 Chp1
Chp2 Chpf Chpf2 Chpt1 Chrac1 Chrd Chrdl1 Chrdl2 Chrm2 Chrm3 Chrm5 Chrna1 Chrna10 Chrna4 Chrna6 Chrna7 Chrna9 Chrnb1 Chrnb2 Chrnb3 Chrnb4 Chrnd Chrne Chrng Chst1
Chst10 Chst11 Chst12 Chst13 Chst14 Chst15 Chst2 Chst3 Chst4 Chst5 Chst7 Chst8 Chst9 Chsy1 Chsy3 Chtf18 Chtf8 Chtop Chuk Churc1 Ciao1 Ciao2a Ciao2b Ciao3 Ciapin1
Ciart Cib1 Cib2 Cib4 Cibar1 Cibar2 Cic Cidea Cideb Cidec Cilk1 Cilp Cilp2 Cimap1b Cimap1c Cimap2 Cimap3 Cimip2a Cimip2b Cimip2c Cimip3 Cimip5 Cinp Cip2a Cipc
Cirbp Cirsr Cisd1 Cisd2 Cisd3 Cish Cit Cited1 Cited2 Cited4 Ciz1 CK137956 Ckap2 Ckap2l Ckap4 Ckap5 Ckb Cklf Ckm Ckmt1 Ckmt2 Cks1b Cks2 Clasp1 Clasp2
Clasrp Clba1 Clca1 Clca2 Clca3a1 Clca3a2 Clca4a Clca4b Clcc1 Clcf1 Clcn1 Clcn2 Clcn3 Clcn4 Clcn5 Clcn6 Clcn7 Clcnka Clcnkb Cldn1 Cldn10 Cldn11 Cldn12 Cldn14 Cldn15
Cldn19 Cldn2 Cldn20 Cldn22 Cldn23 Cldn24 Cldn3 Cldn34b4 Cldn34c1 Cldn4 Cldn5 Cldn6 Cldn7 Cldn9 Cldnd1 Clec10a Clec12a Clec12b Clec14a Clec16a Clec18a Clec1b Clec2d Clec2g Clec2h
Clec2i Clec2l Clec2m Clec3a Clec3b Clec4a1 Clec4a2 Clec4a4 Clec4f Clec4g Clec4n Clgn Clhc1 Clic1 Clic3 Clic4 Clic5 Clic6 Clint1 Clip1 Clip2 Clip3 Clip4 Clk1 Clk2
Clk3 Clk4 Clmn Clmp Cln3 Cln5 Cln6 Cln8 Clns1a Clock Clp1 Clpb Clpp Clps Clpsl2 Clptm1 Clptm1l Clpx Clspn Clstn1 Clstn2 Clstn3 Clta Cltb Cltc
Clu Cluh Clvs1 Clvs2 Clxn Clybl Cmah Cmas Cmbl Cmc1 Cmc2 Cmc4 Cmip Cmklr1 Cmklr2 Cmpk1 Cmpk2 Cmss1 Cmtm1 Cmtm3 Cmtm4 Cmtm6 Cmtm7 Cmtm8 Cmtr1
Cmtr2 Cmya5 CN725425 Cnbd2 Cnbp Cndp2 Cnep1r1 Cnga1 Cnga3 Cngb1 Cngb3 Cnih1 Cnih2 Cnih3 Cnih4 Cnksr1 Cnksr2 Cnksr3 Cnn1 Cnn2 Cnn3 Cnnm1 Cnnm2 Cnnm3 Cnnm4
Cnot1 Cnot10 Cnot11 Cnot12 Cnot2 Cnot3 Cnot4 Cnot6 Cnot6l Cnot7 Cnot8 Cnot9 Cnp Cnppd1 Cnpy1 Cnpy2 Cnpy3 Cnpy4 Cnr1 Cnr2 Cnrip1 Cnst Cntd1 Cntf Cntfr
Cntln Cntn1 Cntn2 Cntn3 Cntn4 Cntn5 Cntn6 Cntnap1 Cntnap2 Cntnap3 Cntnap4 Cntnap5a Cntnap5b Cntnap5c Cntrl Cntrob Coa3 Coa4 Coa5 Coa6 Coa7 Coa8 Coasy Cobl Cobll1
Coch Cog1 Cog2 Cog3 Cog4 Cog5 Cog6 Cog7 Cog8 Coil Col10a1 Col11a1 Col11a2 Col12a1 Col13a1 Col14a1 Col15a1 Col16a1 Col17a1 Col18a1 Col19a1 Col1a1 Col1a2 Col20a1 Col22a1
Col23a1 Col24a1 Col25a1 Col26a1 Col27a1 Col28a1 Col2a1 Col3a1 Col4a1 Col4a2 Col4a3 Col4a4 Col4a5 Col4a6 Col5a1 Col5a2 Col5a3 Col6a1 Col6a2 Col6a3 Col6a4 Col6a5 Col6a6 Col7a1 Col8a1
Col8a2 Col9a2 Col9a3 Colec12 Colgalt1 Colgalt2 Colq Commd1 Commd10 Commd1b Commd2 Commd3 Commd4 Commd5 Commd6 Commd7 Commd8 Commd9 Comp Comt Comtd1 Cop1 Copa Copb1 Copb2
Cope Copg1 Copg2 Coprs Cops2 Cops3 Cops4 Cops5 Cops6 Cops7a Cops7b Cops8 Cops9 Copz1 Copz2 Coq10a Coq10b Coq2 Coq3 Coq4 Coq5 Coq6 Coq7 Coq8a Coq8b
Coq9 Corin Coro1a Coro1b Coro1c Coro2a Coro2b Coro6 Coro7 Cotl1 Cox10 Cox11 Cox14 Cox15 Cox16 Cox17 Cox18 Cox19 Cox20 Cox4i1 Cox4i2 Cox5a Cox5b Cox5b-ps Cox6a1
Cox6a2 Cox6b1 Cox6b2 Cox6c Cox7a1 Cox7a2 Cox7a2l Cox7b Cox7b2 Cox7c Cox8a Cox8b Cox8c Coxfa4 Coxfa4l2 Coxfa4l3 Cp Cpa2 Cpa4 Cpa5 Cpa6 Cpap Cpb1 Cpd Cpe
Cpeb1 Cpeb2 Cpeb3 Cpeb4 Cped1 Cplane1 Cplane2 Cplx1 Cplx2 Cplx3 Cpm Cpn1 Cpn2 Cpne1 Cpne2 Cpne3 Cpne4 Cpne5 Cpne6 Cpne7 Cpne8 Cpne9 Cpox Cpped1 Cpq
Cpsf1 Cpsf2 Cpsf3 Cpsf4 Cpsf4l Cpsf6 Cpsf7 Cpt1a Cpt1b Cpt1c Cpt2 Cptp Cpxm1 Cpxm2 Cpz Cr1l Cr2 Crabp1 Crabp2 Cracd Cracdl Cracr2a Cracr2b Cradd Cramp1
Crat Crb1 Crb2 Crb3 Crbn Crcp Crct1 Creb1 Creb3 Creb3l1 Creb3l2 Creb3l3 Creb3l4 Creb5 Crebl2 Crebrf Crebzf Creg1 Creg2 Creld1 Creld2 Crem Crhbp Crhr1 Crhr2
Crim1 Crip1 Crip2 Crip3 Cript Cripto Crisp2 Crisp3 Crisp4 Crispld2 Crk Crkl Crlf1 Crlf2 Crlf3 Crls1 Crmp1 Crnkl1 Crnn Crocc Crocc2 Crot Crppa Crtac1 Crtam
Crtap Crtc1 Crtc2 Crtc3 Crx Crxos Cry1 Cry2 Cryaa Cryab Cryba1 Cryba2 Cryba4 Crybb2 Crybb3 Crybg1 Crybg2 Crybg3 Cryga Crygb Crygc Crygd Cryge Crygf Crygn
Crygs Cryl1 Crym Cryz Cryzl1 Cryzl2 Cs Csad Csdc2 Csde1 Cse1l Csf1 Csf2ra Csf2rb2 Csf3 Csf3r Csgalnact1 Csgalnact2 Csk Csmd1 Csmd2 Csmd3 Csn1s1 Csn1s2a Csn3
Csnk1a1 Csnk1d Csnk1e Csnk1g1 Csnk1g2 Csnk1g3 Csnk2a1 Csnk2a2 Csnk2b Cspg4 Cspg4b Cspg5 Cspp1 Csrnp1 Csrnp2 Csrnp3 Csrp1 Csrp2 Csrp3 Cst3 Cst5 Cst7 Cst9 Csta1 Csta2
Cstad Cstb Cstdc1 Cstdc2 Cstdc6 Cstf1 Cstf2 Cstf2t Cstf3 Ctbp1 Ctbp2 Ctbs Ctc1 Ctcf Ctcfl Ctdnep1 Ctdp1 Ctdsp1 Ctdsp2 Ctdspl Ctdspl2 Ctf1 Ctf2 Cth Cthrc1
